# terpenoid metabolic process

Organism: Homo sapiens
Source: Harmonizome dataset GO Biological Process Annotations 2023
Set type: biological process
Association: gene-biological process associations from curated gene annotations
Measurement: association by literature curation

The chemical reactions and pathways involving terpenoids, any member of a class of compounds characterized by an isoprenoid chemical structure and including derivatives with various functional groups. (Gene Ontology, GO_0006721)

Genes (8):
- CYP1A2 (cytochrome P450 family 1 subfamily A member 2)
- CYP2C19 (cytochrome P450 family 2 subfamily C member 19)
- CYP2C9 (cytochrome P450 family 2 subfamily C member 9)
- CYP2D7 (cytochrome P450 family 2 subfamily D member 7 (gene/pseudogene))
- CYP2E1 (cytochrome P450 family 2 subfamily E member 1)
- CYP3A4 (cytochrome P450 family 3 subfamily A member 4)
- FDFT1 (farnesyl-diphosphate farnesyltransferase 1)
- PLPP6 (phospholipid phosphatase 6)

Link: http://amigo.geneontology.org/amigo/term/GO_0006721
